# Norum disease

Organism: Rattus norvegicus
Source: Rat Genome Database disease ontology annotations
Evidence codes: ISO sequence orthology; ISS sequence or structural similarity

An autosomal recessive disorder of lipoprotein metabolism caused by mutation of LECITHIN CHOLESTEROL ACYLTRANSFERASE gene. It is characterized by low HDL-cholesterol levels, and the triad of CORNEAL OPACITIES; HEMOLYTIC ANEMIA; and PROTEINURIA with renal failure.

Genes annotated directly (3):
- Apoa1 (apolipoprotein A1): ISO from ClinVar PMID:28492532
- Dthd1 (death domain containing 1): ISO from ClinVar PMID:25741868
- Lcat (lecithin cholesterol acyltransferase): ISO from CTD; ISO from OMIM; ISO from ClinVar PMID:15297675; 2 more

Identifier: DOID:1391
Synonyms: alpha LCAT deficiency; alpha Lecithin Cholesterol Acyltransferase Deficiency; dyslipoproteinemic corneal dystrophy; FED; Fish Eye Disease; LCATA Deficiencies
Parent terms: is a hypolipoproteinemia; is a Hypoalphalipoproteinemias
